microRNA set: sodium channel complex (GO:0034706)
Species: Homo sapiens
Database: miEAA, GO Annotations indirect mature

microRNAs (16):
- hsa-miR-1-3p
- hsa-miR-125b-5p
- hsa-miR-186-3p
- hsa-miR-26b-5p
- hsa-miR-335-5p
- hsa-miR-4286
- hsa-miR-433-3p
- hsa-miR-4659a-3p
- hsa-miR-4659b-3p
- hsa-miR-4778-3p
- hsa-miR-5702
- hsa-miR-6885-3p
- hsa-miR-6887-3p
- hsa-miR-7106-3p
- hsa-miR-7154-5p
- hsa-miR-937-5p
